Organism: Mus musculus
Source: Gene Ontology annotations
Aspect: biological process
Evidence codes: IEA electronic annotation; ISO sequence orthology; ISS sequence or structural similarity

Genes annotated directly (3):
- Myc (Myc proto-oncogene, bHLH transcription factor): acts upstream of, ISS; ISO
- Nat10 (N-acetyltransferase 10): involved in, IEA
- Heatr1 (HEAT repeat containing 1): acts upstream of, ISO

Further genes annotated to more specific terms (226):
Aatf, Abt1, Ang, Ang2, Ang3, Ang4, Ang5, Ang6, Bop1, Bpifb4, Brix1, Bud23, Bysl, C1d, Cavin1, Cdkn2a, Dcaf13, Ddx10, Ddx18, Ddx27, Ddx47, Ddx49, Ddx52, Ddx54, Ddx55,
Dicer1, Dimt1, Dis3, Dis3l, Dkc1, Drosha, Ebna1bp2, Eif6, Emg1, Ercc2, Eri1, Eri2, Eri3, Ern2, Esf1, Exosc1, Exosc10, Exosc2, Exosc3, Exosc4, Exosc5, Exosc6, Exosc7, Exosc8, Exosc9,
Fbl, Fbll1, Fcf1, Fdxacb1, Ftsj3, Gar1, Gemin4, Gtf2h5, Gtf3c1, Gtf3c2, Gtf3c5, Gtpbp4, Hnrnpm, Imp3, Imp4, Kri1, Las1l, Lsm6, Lyar, Mak16, Mars1, Mettl15, Mettl5, Mphosph10, Mphosph6,
Mrm1, Mrm2, Mrm3, Mrto4, Mterf4, Mtrex, Myef2, Myg1, Naf1, Ngdn, Nhp2, Nob1, Noc4l, Nol10, Nol11, Nol6, Nol7, Nol8, Nol9, Nop10, Nop14, Nop2, Nop53, Nop9, Npm1,
Npm3, Nsa2, Nsun2, Nsun4, Nsun5, Nsun6, Nvl, Pak1ip1, Pdcd11, Pelp1, Pes1, Pih1d1, Pih1d2, Pin4, Polr1a, Polr1b, Polr1e, Polr1g, Polr3b, Pop4, Pop5, Ppan, Prkdc, Pwp1, Pwp2,
Rbfa, Rbm34, Rcl1, Rexo1, Rexo4, Rexo5, Riok1, Riok2, Riok3, Rmrp, Rnasel, Rnf10, Rpf1, Rpf2, Rpl11, Rpl14, Rpl27, Rpl35, Rpl35a, Rpl37, Rpl5, Rpl7, Rpl7a, Rpl7l1, Rpp40,
Rps13, Rps14, Rps15, Rps16, Rps17, Rps19, Rps21, Rps24, Rps25, Rps27, Rps27l, Rps28, Rps6, Rps7, Rpusd1, Rpusd2, Rpusd3, Rpusd4, Rrp1, Rrp15, Rrp1b, Rrp36, Rrp7a, Rrp9, Rrs1,
Sart1, Sbds, Sde2, Sirt7, Slfn1, Slfn14, Slfn2, Slfn8, Slfn9, Slx9, Snu13, Spin1, Spout1, Srfbp1, Taf1b, Tbl3, Tcof1, Tfb1m, Tfb2m, Top1, Trir, Trmt112, Trp53, Tsr1, Tsr2,
Tsr3, Urb1, Utp11, Utp14a, Utp14b, Utp15, Utp18, Utp20, Utp23, Utp25, Utp3, Utp4, Utp6, Wdr12, Wdr18, Wdr3, Wdr36, Wdr43, Wdr46, Wdr55, Wdr74, Xrn1, Ybey, Zcchc4, Znhit3,
Znhit6

GO term: rRNA metabolic process
The chemical reactions and pathways involving rRNA, ribosomal RNA, a structural constituent of ribosomes.
Identifier: GO:0016072
Synonyms: rRNA metabolism
Parent terms: is a RNA metabolic process
Child terms with annotated genes: rRNA processing (192); rRNA transcription (26); rRNA catabolic process (18)
